Organism: Mus musculus
Source: CellMarker 2.0
Tissue: Endoderm
Condition: normal

Marker genes (2):
- Dppa3 (developmental pluripotency-associated 3): experiment (PMID 33106598)
- Pou5f1 (POU domain, class 5, transcription factor 1): experiment (PMID 33106598)

Cell type: Primordial germ cell, Endoderm
Cell Ontology: CL:0000670
Papers: Single-cell patterning and axis characterization in the murine and human definitive endoderm. Cell research 2020 (PMID 33106598)
